# KAT8 (lysine acetyltransferase 8) (part 1 of 3)

Organism: Homo sapiens
Source: TFLink, small- and large-scale evidence

Targets (9185):
CCDC32, ZNF346, SIAH2, CKAP2L, EXOSC1, INPP5F, TTL, ZNF780A, GTF2F1, FXN, GALNT12, TYK2, POLR2A, ATP7B, FAM117A, CRAT, CIPC, MRPL12, TBCK, AP2S1, ZNF684, MTRF1L, LMNB2, SUPV3L1, TWF2,
TBC1D32, GABARAP, RIF1, EMC6, COX5B, CDYL, SARDH, ANKRD28, MBD2, TIMM44, LDHD, ABHD12, PLEKHB2, COMMD10, SCAP, DOLPP1, TTC4, LNPEP, NAT1, FAM161B, DDX49, ALAD, ATPAF2, DNTTIP2, STK36,
RHBDF2, HES1, ABHD17B, TOX3, USE1, PDF, ZNF225, KIAA0825, VIRMA, GATD3B, PIWIL2, GAMT, TNS2, PITPNM1, HNRNPF, ZNF625, LHFPL5, COPZ2, REEP4, CCL16, NECTIN1, NDUFAF5, ADNP, RGS9BP, HAUS2,
NAA50, CEP192, MRPS15, CETN3, ZNHIT6, IFFO2, ZNF273, EMC8, RAB27A, THAP11, L3HYPDH, WDR82, LENG1, URM1, STX12, VAMP2, ZDHHC1, PC, MCPH1, SNAPC2, SMURF1, TOLLIP, BOLA3, PYCR2, RIN1,
TFF1, GFI1, APMAP, SSB, FAM228B, RNF186, METTL3, STAT2, PLXND1, PARP1, CREB1, DCTN5, PITRM1, SPRY2, CDT1, SLC25A47, CIZ1, LGR5, FMR1, FDPS, TRIM39, CDKN2D, PRPF31, CA5A, ATP2A2,
CYB5B, PNRC2, IP6K1, ZNF57, MORN1, WARS1, ANKS3, WBP1, TMEM170A, PPP1CA, PRKD3, HSD11B1L, GHDC, DLAT, SUCLG2, ELF1, DEGS1, LARP4, CYP2U1, EXOSC2, C3, ATE1, CENPX, NAXE, KPNA6,
ELOVL2, MRPL46, SENP1, TTC5, GNA13, L3MBTL2, KCNQ2, HMMR, PSME3IP1, GMDS, OSTC, PSME1, PLEKHH1, SRGAP3, C5orf34, XYLB, ATG7, DDX42, POU2F3, DUSP10, SEC22A, FEN1, LGR4, ID3, GMPS,
TAMALIN, ZNF41, MTUS1, DOHH, ADSS1, MAOA, ANKRD20A3P, WDR75, GPANK1, ZBTB39, SH3KBP1, MXI1, MTARC1, SLC28A1, SF3B1, GPHA2, HADHB, PPA1, PRKAR1A, BTG1, DHX35, ZNF624, LNP1, PPP1R12C, GEMIN6,
CDC50A, PARVB, RSBN1L, MORN4, EPB41L2, PTEN, AJAP1, PHF23, IPPK, FKBP10, ZFP36L2, DTX2, CCDC86, ROMO1, PIF1, DAB1, CYB5D2, AMZ2, ARAP1, KCNJ11, CACNA1G, CFAP52, ABCE1, ZNF524, HERPUD2,
DSP, HPS4, RNF168, SYT1, ANKRD40, CNOT1, PSMB6, DHRS12, ADAM28, ITGA9, ATP2C1, IER2, ETFA, HLA-A, LHPP, CD70, EFEMP2, GCDH, SLC67A2, TAS1R1, CBR1, SP6, GFM2, GSPT1, AFAP1,
CCDC134, XTBD1, ZNF222, ZNF233, GGACT, BLMH, ZNF335, TUT7, NFX1, MPLKIP, CLCC1, ATP6V0E1, CHAF1A, LONP1, COX20, ZFP36L1, ANAPC7, FBXO36, ACOT8, TMEM134, ATP5IF1, TMEM120B, VPS11, VPS25, CAMTA1,
ACOX1, SOX6, HSPB1, MGAT1, ITPRID2, ZNF555, EIF5B, TEX10, IGF2BP2, ARL16, UQCC2, ZNF117, HVCN1, CCDC43, KCP, BTBD10, COA5, APTX, ATG3, USP24, TGDS, PRPF6, ZNF649, RUFY1, TRAPPC2L,
SCARB1, OXCT1, MARCHF8, COMMD6, COCH, PMS2, COTL1, STK16, GSTO1, GOLGA7, GH1, AZGP1, G6PD, TXLNG, SPMIP4, DPY19L3, CWF19L2, GMEB1, ZNF280B, GRSF1, MORF4L2, RFC3, SLC6A8, PIGG, ARL2BP,
ZNF548, DESI1, FPR1, SLC46A1, FASN, ARMC2, ZNF581, COG1, PCDHGB4, HROB, ZNF862, DHX40, YIF1A, SMC4, ZNF599, SPG21, ASNS, CABLES2, MAP3K3, DAPK2, TCFL5, SCNM1, CYTH1, ASCC2, ZC4H2,
EXOC4, EIF2AK4, CLUH, ADISSP, FCHO1, IRF1, DAB2, DBP, KIAA1217, ECT2, EXOSC5, SMARCC1, CSTF2, MRPL17, PTPA, ACAD8, HSPA1B, GNPDA2, SAP30BP, ZNF345, RPLP2, ZNF410, RPL27A, PDZD9, NEMF,
PSMG2, ADCK1, MIGA2, HOXC6, TMCO4, ANKRD54, FMNL2, ACADM, LAMB2, RP2, DHX16, MAP3K9, MRPL10, CORO7, KLHL22, C14orf119, COMMD7, MRPL9, BUB1, RSRP1, NARF, REPS1, PTPN9, GPR137C, SLC30A7,
ATP6V1G2-DDX39B, VGLL4, TMEM183A, EID2, CCDC106, SNX21, PRDM4, MLLT1, IER3, SKIC8, BANF1, HARBI1, MLF2, EIF5A2, DHRS2, RASIP1, MOGS, KIFC2, PURB, JUND, ABHD14B, PNN, LYRM9, KCTD20, LYAR,
DNASE1, MAN2B2, EIF4ENIF1, FRA10AC1, SLC27A2, NDUFB5, MGST2, CUL7, MYO1A, FN1, NRSN2, TCF7L2, RLIM, DDX41, PPP1R14B, CNOT6L, NUCKS1, RIC1, FBXO46, TBX15, HES4, PSMC5, CCDC107, DNAH14, ANKIB1,
RNF187, RRAS, LMAN2L, ZNF155, SRBD1, KDM6A, GFOD1, PAPOLG, TSSK3, NGDN, ITSN1, ERCC4, USP14, GINS1, RPL19, CADM2, BLOC1S5-TXNDC5, TMEM185B, SNX17, UGP2, DSTN, SLC35F5, AGR2, KLHL27, GANAB,
DHODH, LIN7B, SPRYD3, AADAT, MRPS16, GDE1, PGBD5, MARCHF9, SSRP1, IFT80, RAB2B, CEP68, NECAB2, CRIPT, RHOBTB3, STXBP2, TMEM248, SEPTIN10, DNAAF19, RPL39, RAC1, PRCC, PRELID3A, LSM8, SSBP1,
ATP6V0B, C2orf92, CMTM3, GPATCH4, BCAM, TUBG1, C9orf85, ORAI3, PITPNB, MSRA, GNAI3, RRP36, ADGRG3, NAPB, TMC7, HLTF, ULK1, STK11, OPA1, NPAT, DSTYK, PIGU, SPATS2L, TUFM, ACLY,
ZNF749, ERVK3-1, NSUN2, NMT1, KICS2, DLG3, PYGB, BAIAP3, HPN, PSEN1, TRAF6, DNAH2, POLR3A, NDST2, LIMS1, DAZAP2, SHKBP1, CENPQ, SYCE3, CBX5, CNEP1R1, PHPT1, ALDOA, AP3D1, C11orf52,
RPTOR, HHEX, ALG1, TBC1D4, LSR, ZNF207, CAMSAP1, ARX, MCM5, RDX, C8orf33, PWWP3A, NDFIP2, GIGYF2, ZNF691, GCC1, SRC, CYP4V2, FBXL18, KIF15, QTRT2, GTF2A1, FBXO24, STX16, FANCM,
MND1, DNAJA3, PPM1A, NISCH, CRHR1, EP300, RABIF, BRCA2, TMC6, COX16, CMTR2, FHL3, MTERF4, RBM5, GNB1, ZNF75D, AIRIM, MAN1A1, ABCB10, ZNF891, FTSJ1, U2SURP, ABCB7, ANKRD20A4P, SOS1,
TRMT13, NRN1L, CIAPIN1, TUBD1, IER5, UBE2F-SCLY, TLN2, VPS26C, TRIB1, MSX1, MST1, BCAS3, CCDC39, DNAAF11, FUS, CEP76, TPP2, FYRD1, NHLRC2, LRRC47, SRP19, RGL1, EOLA1, OAZ3, ACER2,
RPL41, TRIR, NUP133, ARMC8, SRARP, ISG20, AHCY, STPG1, GFPT1, C1QL4, HAPSTR1, PAAT, CASTOR3P, FRS2, KLHL24, NIP7, SLC39A11, PTBP1, SCN8A, DZIP3, RPAP2, LMLN, F8, TSR2, NASP,
NOL8, RNGTT, ZNF148, RHOT1, TMED8, ANKRD27, FAM107B, NUBP2, ASF1A, COQ6, PSMD9, EFCAB13, TNK2, USP22, PM20D2, ZNF529, ARL5A, CTSA, C19orf12, RIDA, DUS3L, ZZZ3, IRF2BP1, H2AC11, RAI14,
CYP2D6, SNRPD1, TRIP12, UPF2, CAPRIN1, SLC22A4, NKAP, PYGL, KIAA1671, SEM1, VAT1, HNRNPA3, MRRF, CACYBP, MBNL1, ST3GAL1, GAK, PPP1R2, SGTA, THUMPD1, ASGR1, ARHGEF12, SERHL2, CRNKL1, NR6A1,
CCDC22, STARD6, MKRN3, CNPY4, CDK17, UBL5, SRD5A3, MET, JUNB, ATRX, MED12L, CPSF7, ZNF518A, ARHGEF17, ANO9, SLC19A3, GALE, ECPAS, TNFSF13, BPNT2, BDP1, PIAS4, GSTM3, MTBP, PTPRN,
ADM, RANBP2, RPL10A, ZSCAN29, GPR160, RNF121, CGRRF1, IFI30, ALKBH3, ADHFE1, TAF13, VEGFD, CHCHD5, C3orf52, SMAD3, UQCRH, CEBPG, DELE1, ZNF761, FSIP1, COX10, ORMDL1, SMIM1, PSMA6, TSTD3P,
MAPDA, SPTAN1, ZFP69, LLPH, MTPAP, TP53BP2, NF2, NCOR1, PDLIM5, ALDH3B1, ABCB9, DGKE, CCNG2, SPEG, WWC1, PRELID1, RPS7, PJA1, ALG8, PA2G4, ZNF223, MAN2C1, NDUFV3, CYB561A3, TSNARE1,
IL1R1, ZNF17, TBC1D2B, PRC1, WNT2B, STAMBP, SUV39H2, AMMECR1L, TMEM250, VPS4A, NCEH1, MRPS2, NT5C, TBC1D5, STAT6, ARPC5, SCAI, ARID5A, GOLM2, CEP128, DVL2, IFT56, DENND10, PDHA1, SARS2,
NFIA, PFDN5, CD72, RUVBL1, EPM2A, RPL24, AP2B1, MAP3K7, ADH6, PLK4, SPTY2D1, DTYMK, ZC3HC1, ABHD2, RIBC1, MRPL20, EPC2, HYPK, FPGS, C2orf81, CBFA2T2, MCF2L, GPR6, CKLF-CMTM1, ZSCAN25,
LIN54, SYT8, HS6ST1, ATP1B3, E4F1, PRPF18, WDR93, RAB9A, ATG12, EEF1E1, DNAJC13, LIN7C, EAF2, MPND, AARSD1, RPS24, ALKBH2, MB21D2, IPO11, PRAME, UACA, RGS4, SH3BP5L, ZNF28, AAMP,
ALKBH8, SPICE1, BRSK2, KLHL11, H6PD, PLAG1, FGF9, ST6GALNAC6, ARMC12, ALG14, RPLP0, MFN1, UCK1, KLHL2, TXLNA, NIPA2, ELOA, HERPUD1, CPOX, PSMD6, ZNF224, SLC30A6, ZNF143, TTC14, PDS5B,
MLX, NOMO3, WASHC3, TRPC1, ZDHHC12, B9D1, RPL13, SLCO4A1, ARIH2, CDC23, TMEM186, NPDC1, HAUS6, DHRS11, DISC1, DPYSL2, MON1B, RIPK4, HSPBAP1, LRRFIP1, NDUFS3, RHEBL1, TAF1, ALPK2, GLUL,
TAF11, MYRFL, TMEM102, MYO18A, STX10, TNS3, CITED2, PNPLA6, C19orf48P, ZNF501, KDM3A, TGFA, ATAD3C, NUP160, SRD5A1, MAGIX, JADE2, MIEF1, MARF1, TLE1, MED4, RNASEK-C17orf49, EVI5, GGT6, FAM135B,
AKIRIN1, UBALD1, MEN1, RAD9A, DDX31, DLC1, CISD3, TMC8, DOP1B, GAD1, TESC, SBNO2, ATAT1, GPR19, SZRD1, GATC, CUL4B, CIMIP2B, M6PR, GPAA1, ZNF136, MAD2L2, MTCL2, EIF4G2, SLC35A4,
ERLIN2, MAPK6, ABHD5, TMEM200A, ZNF646, PEX13, ARL2, ZNF813, UGCG, TAFA2, PRKAB2, PLIN2, RPUSD3, NXT2, TLN1, MED31, TRIM67, PDCD10, MAPK8IP2, MECR, RPP25L, BCL2L1, LRRC71, CASP3, U2AF1,
GHITM, CCDC124, PUF60, CDS2, PTCD3, REXO4, ATG101, MTR, FBH1, ABCD3, AARS2, TOMM20, NCKAP5L, EFCAB14, ZNF316, GGA1, LZTR1, RABEPK, ZBTB35, FADD, ZNF598, CITED4, DCAKD, PABIR2, DYNLT2B,
FSIP2, KNOP1, PSMD8, RNF166, TP53TG5, SUN1, WASF2, AFF1, NOTCH2, TMEM127, CDKN2AIP, BRF2, TAF1A, HEBP2, RPS6KC1, MBD4, INTS6, LACTB, EIF3A, MAPK8IP1, CEP20, MAIP1, PANX1, TCF3, PITPNA,
POLL, CCR10, RABEP1, KLK2, SDC4, TSLIG3B, ZNF260, PDK2, ZNF836, ZNF443, ELOVL1, MRNIP, TRIM35, SNX22, PKHD1L1, CDK12, PELP1, RCC1, PCYOX1L, JAK2, GOLGB1, CHD9, PPIF, MSANTD2, TMEM94,
TACO1, SNRPB2, PSMA1, SLC35B1, CENPE, RBM28, MZT1, ETV3, DNMT3B, SLC20A2, STK17B, ANAPC13, HNRNPR, LYRM2, ZNF319, COMMD4, PSMC3IP, PALS1, GLT8D2, RPA3, TMCC2, FHIP1A, CHTF8, TERF1, TJAP1,
PUM1, SSBP2, RBM4B, VPS13B, CYB5A, CPSF4, BIVM, CCT4, SEPTIN5, UBE2E1, CCDC9, DLGAP4, OTUB2, TFR2, SOCS6, CSRNP2, OMA1, MANBAL, COG8, ALDH7A1, PRMT9, FBXW9, SACK1H, ZNF185, UAP1,
IFT81, TMED1, CEP89, CEMP1, ETV2, SLC25A37, XPR1, C6orf62, RAP2A, ITGAE, CNOT2, KDSR, FOXRED1, SPPL2A, FLOT2, PPP1R42, MTRR, GLRX5, THAP10, MGST3, VPS41, LRRC1, RPL14, PHF20L1, BLVRA,
AEBP2, SLC44A4, CDC25C, POP4, ALCAM, WDR87, NEIL2, ASCC1, ATAD5, LAMTOR1, ZNF382, FABP1, RPS26, ZNF639, STPG2, SRPRB, ST7, DCAF7, CEP57L1, RXFP3, PLXDC1, CHADL, PDPK1, HMCES, CBR4,
KAT14, PCDHB13, STK38L, SLC22A10, ARVCF, FCGRT, ZBTB10, AGFG1, BBS5, TMEM50A, ZNF703, ST8SIA1, CRIP1, FANCI, APOL2, LYRM4, GPATCH2L, WDR1, FAM186A, PRRC2C, THOC6, MASP2, MANF, MRGBP, CHSY1,
NDUFA10, CLCN7, TNPO2, PRXL2B, SYTL1, HFM1, SDCBP, GPRC5C, UBAP2L, ZBBX, NELFA, LARP1B, TMEM184A, ACTR1B, GPCPD1, GADD45GIP1, ITGAV, LEKR1, UTP11, BAIAP2, DNAJC12, EXOC8, GCNT3, C12orf43, KLHL26,
YWHAB, BLOC1S6, HAUS3, DDIT3, DYNC2LI1, GBX2, ZNF74, WDR90, NBL1, RBMX2, HEY1, FRRS1, ENOSF1, SLC39A10, CSNK1D, MIA2, MZT2B, CCDC92, RBM3, LRRC27, RABGEF1, ORC6, HNRNPA0, ZNF607, CORO1B,
NEK4, ACTR2, CDKAL1, BBS12, AURKA, HMGCL, RRS1, ZNF300, TRIM27, NOCT, NAA20, DEPDC1B, B4GALT7, LOC102724594, COPB2, PIH1D1, WDR45, ALAS1, GOLGA5, ANAPC16, ACAD10, IFT70B, TMEM87B, DNAAF3, NT5M,
ACP1, OCIAD1, MTX1, HECTD1, ZC3H12C, KANSL3, GOPC, SPTLC1, MDP1, MRPL35, CFAP46, TMCO1, NUP153, GANC, XPO5, LMBR1L, TAP2, DLD, PDE7A, HEXIM1, TGM2, ETNK2, KPTN, STAM, FPGT,
GLOD5, SLC25A17, PPM1B, OPRL1, RANBP1, TEPSIN, TEAD1, POC1A, IQSEC1, PPP4R1, ATG16L1, SCRIB, SCNN1G, LRRC8A, FANCC, POLR2J3, TTC9C, ACE, RPL15, SLC2A4, LSM11, PEX7, CIAO2A, ATF7IP, IQANK1,
LAMP3, MTERF2, EMX1, DDRGK1, ABT1, MLYCD, CDIP1, LRRC37A3, NFE2L2, ABCC12, CPEB2, WDR36, TEX38, RHBDF1, LTA4H, ZBTB14, C17orf67, IMP3, CPLANE2, NEK2, KCNK12, NT5C2, PHF13, SDE2, ZNF2,
RIT1, FMO4, SHLD2, ARID2, TMEM106B, WDR4, MRPL21, TSPYL2, PUS3, ZNF253, ENPP3, PDGFRB, SMG8, DERL2, CHUK, HNF1A, POFUT3, CLTC, COMMD9, TNNC2, DMAC2L, SLC9B1, GPR146, SNX2, KIAA1586,
SIRT1, ANKLE2, SYT12, GINS2, BNIP3L, KIF5A, SLC20A1, GOLT1A, ACP3, SENP7, ZNF696, BRK1, PCOLCE, PSMG3, CYP51A1, ZNF19, XRN1, ZMYM4, GNG5, SPACA9, TMEM161A, NPM3, PIGB, NUP54, DMWD,
PPP1R26, BTK, SOBP, RBM18, ZNF66, KMO, KLHL38, CDKN1B, MYCBP2, RPAP1, ZNF616, ZBED8, DALRD3, TRIM32, MTHFD1L, RAPGEF3, TTC23L, UBE2I, ARB2A, ESCO1, TMEM59, SERP1, MYPOP, SMAD4, KIAA0586,
IP6K2, APC, DARS2, EIF2B3, VPS53, XPO7, PHF19, TRUB1, DDX56, PTPN12, DDX19A, RAB43, ADAT2, EPHB4, COPS9, CDC42, NACC1, GPR107, EXOC3, SENP8, LURAP1L, ATP1B1, PIPOX, GMNC, CD59,
ABHD3, KGD4, PAOX, MSL3, SLC35A5, E2F4, MRPL50, GPR108, APPL1, C19orf44, ZNF416, CACUL1, ISCA2, DPH2, FAM114A2, ZDHHC6, TBKBP1, EPHA1, DVL3, ADAT1, TRMT6, SFXN5, ZNF214, CLINT1, KCTD8,
STX2, YAF2, LTBP3, ZNF619, NDUFB3, BBOX1, PCGF2, MSH2, RNF167, SMARCD2, IL4I1, ZNF552, HAP1, ATG16L2, POP1, HDAC5, SPART, GLRA1, SMARCE1, NCR3LG1, ENAH, SMIM19, TBC1D16, ZNF775, DHX15,
RAD52, DENR, STRIP1, ATXN7L3B, ZNF585A, CATSPERG, ZMAT3, TUBB2A, MRPL49, SYNE4, ORAI1, RBMS1, AP1AR, NLRP14, PRR14L, INTS12, DCP2, MAPKAP1, NR2C2, ANAPC5, ZNRF2, ATP5MF, KYAT1, SMOX, FAM156A,
BPTF, GLA, SLC2A9, CENPA, HSPBP1, TRMT112, UBE2R2, NDUFB10, HGFAC, TK2, RARS1, B3GNT2, ZNG1A, DHX57, NDUFAF6, DNAL1, P4HA1, GLRA2, DUSP6, YIPF2, B4GAT1, PTK7, FAM133B, THAP4, ZDHHC11,
TRAPPC11, SRSF2, PSMD11, ZNRD2, ZFP91, VDAC1, DDR1, DUSP22, SNX18, BAX, RANBP10, GOLGA8A, ZC3H7A, EIF1AY, WDHD1, AGPAT3, TEX2, EIF3L, ATP6AP1, ZNF283, SLC7A11, ZNF24, RAB1A, SCN2A, TMEM41A,
APPBP2, ASPDH, DCUN1D3, C19orf38, MRTFA, APOB, ZNHIT3, SPHK1, AGL, RNF6, SHC1, TRIM16L, DCXR, MXD4, ROM1, GRPEL2, OSGIN1, CXCL17, SCRT1, ZNF30, VSIG10, MOGAT3, KCTD7, BORCS7-ASMT, BNIP1,
SMYD2, UROD, PLG, FBXO10, TDP2, CASP7, TXNL4B, C21orf91, FAM169A, DKKL1, ZNF575, DDX59, TRIQK, MDC1, SH3BP2, MATCAP2, HACL2, STX3, TEDC1, KIAA0232, PGBD1, PROS1, PSMB3, HDGFL2, CCL20,
PTPN4, ACVR1, DDX3Y, CCZ1B, ARPIN-AP3S2, SRRM1, CCNP, CDK8, WDR86, FBXO31, KMT5A, RPRD1B, SPAG16, NAGPA, DNAH11, FN3K, ZNF3, TMEM126B, LRRC43, POLE, RPL17-C18orf32, ZMIZ1, GAREM1, RBPJ, RRBP1,
MRPL40, LRIG3, BTRC, ENDOV, GSTCD, ARHGEF2, THAP3, LIME1, ABRAXAS2, SDF4, MLXIP, FCAMR, TIRAP, PISD, DUSP9, EBNA1BP2, SLC29A2, DDX17, APLP2, LAPTM4B, TNIP2, IFI27L1, ACTG1, RIGI, ABCB4,
UBE2S, PDHB, ITGB1BP1, NBEAL2, HJURP, GAS2L3, FBXW5, DLX2, DNAJB2, SMC2, SGMS1, ZMIZ2, CYFIP2, SORBS1, ZNF572, ZNF706, CNIH3, TMEM175, MARK4, THOC2, RTKN, UGT2B7, UGGT2, ZNF200, SPEN,
SLF1, DDX5, NDUFS8, ACTL6A, CILP, MINPP1, PANK2, TDP1, GPR156, PRMT3, SNX1, P3H3, EPB41L5, KIAA2013, RAD1, GPRC5B, GALNS, SELENOI, ODF2, C2CD3, MTOR, EXOC3L1, TSACC, TMEM87A, POFUT1,
TPM2, COMMD8, HYLS1, F11, GPR21, RAB5IF, DLX6, CUL3, VPS16, CCDC7, TIMM10, CCNB1, KRTCAP2, ELMOD3, TNKS2, CCM2, AP3M2, PERP, ARID5B, SCN4A, TMEM116, CCT3, SLC35A1, PARP3, ZNF212,
RGS12, HOXC9, MRPS30, BTBD1, CSKMT, KLHL12, POLR1G, RFC4, OXR1, EPS8L1, PDP2, TMED2, USP39, TMEM91, FBXL3, DRC12, RNPC3, ZNF613, CPB2, QNG1, SF3B4, TCEA1, SECISBP2, RFPL2, HSD17B4,
DCTPP1, LIN52, CDC5L, SPDL1, ARHGEF39, SFI1, AP4E1, RNF111, TRDMT1, VWA7, SAP30, IMP4, TXNRD2, MFAP1, PROCR, PPL, GINS4, L2HGDH, ZNF277, MOB1A, C9orf72, RILPL1, FAU, PRMT2, NSMAF,
FKBP3, CLTCL1, TDRD3, VEZT, ILK, GNAS, CERT1, PRPF38A, ARSH, ZNF605, NICN1, FUNDC2, NEK8, ZNF655, PCYT1B, CIB2, ZNF280C, NPEPPS, DDX1, C19orf47, TBC1D2, BIN1, SPRYD7, CHURC1, CCS,
UBA52, SLC38A10, DKFZp434P228, ENTPD5, GAL3ST1, TTLL5, AVIL, ZFAT, TSLIG3C, ANAPC11, CISD1, TSPAN10, TYMS, PIP4P1, ATP13A4, SESN1, ELL, SLC6A11, NHERF2, ZNF737, PIGC, FAABTP, BCL2L12, BRD9, SINHCAF,
KMT2D, PHACTR4, EXO5, DLL1, PACSIN3, SLC75A1, GLRX3, PHTF1, CRTC3, CHIC2, ELAVL1, ZMYM2, SPATA2, BMP1, KBTBD4, RAB11A, MPP1, GMPR2, ZNF174, RHOBTB2, MGAT5, CDKN3, MATN1, GPN1, CD320,
RBFOX2, NPRL2, SIN3B, HMGXB4, DHRS1, MAP2K4, RUMY1, CFAP54, DGKZ, GPAT3, CAT, WBP11, STT3A, GCC2, ZNF500, RND1, DST, FKBP15, SEC14L5, TMBIM4, TPH2, ASH2L, TMEM43, MIR1915HG, TTI2,
DDX18, CASP9, PAQR4, SLC35B3, ZKSCAN1, CFAP68, DIP2A, CHERP, GIPC2, STMN1, CHID1, FLNA, NSMCE1, RNF141, ECI1, ACTR6, SLC25A10, TRAPPC4, PAK2, BTBD8, NFIX, ZNF627, PPP1R37, HGSNAT, GBA1,
IFFO1, POLR3F, ZRANB2, FILIP1L, SLC25A24, CCDC24, ZNF830, FAM199X, ARID1B, ACSL4, TAF4, NES, FAM114A1, TMEM25, C17orf100, HAVCR1, PCCA, RNF19A, C2orf72, SHLD3, RPS11, MCUR1, PIK3AP1, FIP1L1, HS2ST1,
METTL14, SLC25A48, PBDC1, INSR, PFKFB4, C1orf56, RCE1, EPB41L4B, BSCL2, PLEKHJ1, GNL3L, CAB39, PRUNE1, NLRX1, TIMM13, CCDC82, QTGAL, ADIPOR1, TM7SF2, SUPT4H1, ARMCX3, IDE, CDK5RAP2, ADCY4, DENND1B,
KDM5B, CNKSR3, ZNF263, BRD10, UPK3BL1, THBS4, ZNF45, ARRDC4, GABARAPL1, PSMD7, TMEM144, SIRAL1, SIRT3, VIL1, CDC37, AASDH, MECP2, PCBP4, TOR1A, SMCR8, USP45, GATAD2A, PCNX3, TMEM107, CEP55,
UBL7, KDM5C, TRMU, TOR4A, RAD18, ESYT1, ZNF770, CAMSAP2, CUL2, PRSS35, MTURN, ZNF713, GIT1, SLC25A35, NAA25, MRI1, FUT5, STX16-NPEPL1, GPT2, KRT18, BMI1, PIM3, JAG1, TMEM170B, CSMD3,
ZNF608, SMARCD1, GGCT, GAR1, POLR2B, BMP4, SEPTIN11, CTTN, ING1, NKAIN1, PROSER3, SYT7, KPNA3, SLC7A6OS, RBM15B, MED22, ZNF628, YKT6, MC5R, RPN1, TMEM218, GOLGA8B, ZEB1, LARS2, MINDY3,
PTGES3, CSNK1G2, C22orf23, ABCA4, RMND1, COPE, CHRNA4, CSTF3, MRPS7, ACTR3C, SLC25A18, RTN3, ACTR1A, UBXN6, ZDHHC14, APH1A, HSF2BP, ZNF350, SPECC1, DNAJB9, PEMT, HEXA, TRIM5, IMPDH1, ZNF91,
ZNF320, MICU2, NIBAN2, PRR15, ST3GAL6, MIA3, EFCAB7, UIMC1, ORMDL2, ATF4, GRHPR, ZFP69B, SYT5, IFRD1, PPP2R5B, PANK3, RUFY3, BTF3L4, CORO6, EFR3A, ARL15, C8orf82, ADAM22, PRDX5, SVOP,
STT3B, BICD2, SH2D6, LARP7, TRIP4, LACC1, GPHRB, SPAG9, AP5S1, RPL3, SPNS1, NINJ1, ARPP19, GAPDH, ITFG1, TMT1B, PRR14, NFRKB, ATOH8, SARM1, CRK, RPS23, RPS6KA1, ZNF227, ZMYM5,
NDUFB8, TLL2, CEMIP2, OGDHL, MCM7, COX18, ARHGAP1, TBCEL, MIX23, H1-2, ACAD9, PHKB, AMD1, IGLV1-51, POMP, WFDC3, SASS6, ATG4C, PARK7, LMTK1, TRNP1, ENTPD6, AXIN2, SERTAD3, FAM168A,
BBIP1, RANGRF, DUSP5, SHARPIN, EDEM3, RPL27, ZNF284, CCDC144NL, SCFD1, RPS6KL1, MTMR12, DIO1, TMEM234, UPP2, ARHGAP45, MED18, TBCD, RPS3A, ATP11A, MRFAP1, RB1, NKIRAS2, RETREG3, MFAP3L, SCAMP1,
MCRIP1, ZBTB33, ENKD1, ERP44, RPS19BP1, HABP4, IQGAP2, MED19, GPR35, ISLR2, DCAF11, TEX9, ETV6, PPP1R35, HMGN3, NAT14, MRPL13, LARS1, GTF2F2, LPGAT1, NFAT5, MFAP3, RPL22L1, SZT2, CCDC150,
ARMCX5, ANGPTL8, CDK5RAP1, AGBL5, CERS6, MIDN, NEU1, SKA1, MRAS, ARF3, TNRC6A, HMGCS1, NUP210, CYB5R5, RPL36A, FIBP, PCNP, MTAP, CAPZB, RPRD2, LTBP1, ARID1A, ZNF611, IGLV1-36, PPHLN1,
CBLL1, SMUG1, FBXO25, ZNF704, ETV4, LCA5L, RTF1, WASHC4, CCDC47, ZNF395, ZBTB18, FOXA1, GDI2, PEX11B, PACRGL, METTL13, MPHOSPH10, RTRAF, KIF20B, RBBP9, DOC2B, PRPF40A, ZG16B, PAN2, ZNF221,
BCL7B, SLC25A12, NIF3L1, TSN, REPIN1, MTRF1, NEK1, RPS12, NUP205, NANS, ZNF431, ORC5, CNOT12, LAMTOR2, ATOX1, FBLL1, ZNF268, MAPK7, MAK, ZNF845, CCDC125, PGAP1, BTBD19, RABGGTB, KSR1,
ZNF449, SPATA33, EPB41, LDLRAP1, SF3B2, SIGIRR, TBX6, GHRL, MCL1, NSD3, ATXN7, SYVN1, UXT, SNAPIN, SLC71A1, ZNF593, PRKCG, ANKZF1, GPATCH2, RPL7A, CYCS, CAPRIN2, DSN1, CSTF1, SLC2A10,
MYO15B, PNPLA2, KAT2B, NUF2, FBXL8, FSD1, PHAF1, KLF16, ZNF438, PDCD2, LRATD2, MT1X, ERMN, ABAT, ZFP41, STXBP4, NOD1, TMEM14A, NLE1, ZNF747, MT2A, IL32, APOOL, SLC30A5, MTX3,
SUB1, H3C1, ZNF160, RUNX1, IFI6, GLIPR1L1, NUP93, MED1, TSPAN31, TVP23C, GPC6, BCCIP, TRA2A, UXS1, POLG, PRPF38B, IL7, MISO1, E2F2, ACRBP, HM13, CANT1, GEMIN7, GPATCH8, ETS2,
TLNRD1, DRAP1, ZNF182, SAMM50, ESRP2, NDUFS6, EMC1, VPS8, H2AC21, CSNK2A2, RFWD3, TM7SF3, HDAC7, UNC80, GNA12, KIDINS220, NPC2, PTCH1, LRPAP1, GSTA4, SCG2, CCDC69, TIMP2, ECD, CIP2A,
RWDD1, A2M, TRIM37, MTSS2, SLC60A2, ANKFY1, GNG4, NEU3, NCOA7, CEP43, MYL5, SLTM, GYG2, ZNRF3, AP1S1, WDR81, CEBPZ, C17orf75, USPL1, TUBB3, TRIM41, STARD10, PARP10, IMMT, SYNGAP1,
ATP8B2, PPIL2, AVL9, ERV3-1, ATP6V0A1, YLPM1, RNASEH1, RSRC2, LIG1, GRK4, G6PC3, PPIB, LYSMD1, SRA1, TUBB4B, CANX, HERC5, STK4, FBL, ZBTB24, PPP3R1, LENG8, PPCDC, ART4, TOMM6,
PDIA3, PKP4, TPRKB, SASH1, SNIP1, TNFAIP1, ZNF317, FBXW11, WDR19, FTH1, RGS2, ZUP1, ABCD1, RBBP7, INTS15, ZKSCAN7, BDNF, RFFL, DZANK1, TMEM259, USHBP1, ACP2, EIF2B1, INTS11, RGS20,
CENPB, ARK2N, RNF170, SDK2, TIMM23, TSFM, BASP1, KHK, RAB18, CWF19L1, TRAM1, PKN2, ARSA, MAML2, RAB8A, ZFYVE27, SLC38A9, SLC17A9, TAS2R14, INO80E, HDAC10, CSNK1A1, HS3ST2, LRP3, RNF7,
CSTB, WASHC5, ANP32A, C1D, MSI2, VWA8, PIGN, TMTC2, HOGA1, WWTR1, PLSCR4, VPS18, TMEM182, DHRS7B, GDF15, PIK3IP1, FAM187A, OBI1, GABPB1, FAM43A, KLHL7, KIF2C, GUSB, HNRNPUL1, PELI1,
MYO1C, FBXO22, TMSB10, CCDC9B, ERI1, POU2AF1, NUFIP2, CUX1, ZSCAN23, RAB11FIP5, PLAGL2, ABRAXAS1, WRNIP1, JUN, TOR1AIP1, BACE1, LRRC40, ENDOG, UBXN2B, MORC3, SLC41A2, RC3H1, MOSPD2, PWP2, COMMD2,
AP1B1, CAMK2G, SP1, PSMB4, CHD1, AKT1S1, BCL9L, ANXA9, SNRPA, NFKBIE, GTF2A2, BCL7C, FAM53C, C18orf21, TRIM25, KLHDC4, CCDC126, B4GALT2, COPS7B, ZNF768, POLG2, ASAH2B, EMC3, XAB2, TIMM17B,
MTHFR, TENM3, H2AC7, LPCAT2, DYNC2I2, SLC34A1, NOL12, CCDC191, SHF, SCO1, CCNT1, FAM185A, MAPK11, TGIF2, BCAT1, IQCC, JAK3, ZNF888, DDB2, SUPT7L, KRT7, OSBP2, BLOC1S2, CSE1L, TOE1,
TMEM123, RTEL1, EEF1G, STYXL1, LANCL1, RNASE2, C15orf40, ZNF354B, FEM1A, GTPBP3, STOML1, CNTRL, ERF, HOXB5, CIC, SPPL2B, HOXA4, ELOC, DCAF17, TOGARAM2, PPT1, DNAI7, KBTBD2, FUBP1, MAP2K6,
KIAA0753, ZNF687, DHX30, AGGF1, ZNF429, ASDURF, HGD, LYSMD4, RELT, SEH1L, CIBAR1, PPM1M, RBM41, IARS2, LMF1, RPL7, GUCD1, CTDSP1, PRKN, USP38, MOGAT1, MELTF, PUS1, C1orf74, LGI4,
TLX2, VAPB, RGPD8, ANAPC4, ONECUT2, SHPK, EFNA1, SIRAL2, ZKSCAN4, RPL31, NEK5, PTMA, CENPL, SELENOF, AZI2, HBEGF, PREX1, SH3D19, GPR17, C1orf198, TFRC, LMO4, TSPAN4, MMP14, FAM193B,
PYCR1, SPEF2, RPEL1, ZNF841, HCFC2, KIF11, UHMK1, STK11IP, PITPNM3, TRA2B, RBP4, FBXW2, COQ7, ADCY10, PPM1L, CENPK, FRAT1, ICAM3, HAVCR2, NIPSNAP2, DYNLL1, EPHB3, NSUN6, PEX2, TUBGCP2,
TBC1D8, ARPC2, TIMMDC1, RABEP2, SLCO4C1, TRPC4AP, USP33, PDE4C, SPC24, LRRC61, PRPF40B, ZNF846, PNO1, ARHGAP5, HIBCH, MCTS1, MAP3K4, TMEM168, SRCIN1, DPH3, ZNF331, AK2, RBM23, TPM1, CARD9,
GABPA, NCAPG, YES1, WDR83OS, MGMT, LPP, S100A4, ZNF33B, CLDN7, CCDC121, ERO1B, ZC3H18, ZNF558, GTF2E1, MALSU1, TRMT61B, PPIG, RALGAPA2, LUC7L, ANKRD17, ERICH1, TTR, PDSS1, SYNGR2, DUSP16,
ERCC6, UNC45A, TTLL4, UBASH3B, TCTN1, SPINT2, LCK, DUS4L, MRPS34, PIGO, NCOA4, PPP1R10, SPTBN1, C11orf65, ENOX2, FERMT1, MEST, DNMT3A, TYRO3, NDUFS5, MPHOSPH6, TRPM4, NOP16, TRIP10, PSMD4,
IGSF8, CTSB, LATS2, PSMB9, SNRPD3, CD63, ACTN1, TOB1, NRAS, GPR158, SNRPF, BTG2, FANCA, MXRA7, MIGA1, LIAS, ZNF397, KCTD3, GLI4, PSMC1, PTAR1, AFF4, TRIM56, FBXL19, ZNF7,
CDK5, TIGD1, HMX2, ZNF550, COA3, C1RL, ASB8, MBD5, SMN1, COG4, HELQ, KCNT1, PRKD2, CENPO, TBC1D20, CPLX3, SMC3, PLEKHB1, C1orf35, OPLAH, SIRT7, KRABD5, TMEM147, PPM1K, ZNF385C,
FMNL3, ABHD14A-ACY1, AKR1A1, RRAGA, MNX1, MSL1, RTCA, SUCLA2, ATP5F1C, RAB35, DNM2, UBC, SPTLC2, ITCH, ABHD17A, SLC33A1, SLC35D4, HPCAL1, SIRT4, WDFY1, DHRS13, NUP58, ABHD16A, DNAH10, LIMK1,
UBA6, PI4KA, LMNB1, MAGEC1, FNBP1L, ENY2, IRF9, SLC2A8, IAH1, OXLD1, MCAT, MRFAP1L1, ATP10D, GTPBP10, DNAJB12, DET1, FAM3B, NCAPH2, NCBP2, NUDCD2, NPIPB2, KCTD15, COQ10B, CYP24A1, EME1,
SP2, PPAT, TRIM62, CEACAM1, OAF, INTS1, KDM4C, PRKCQ, POT1, ADAT3, MYO15A, RIPK1, SYT14, TCIM, PPP2R5D, GMCL1, TMEM92, SIPA1L1, TOPORS, JMJD4, METTL4, TVP23B, ZNF709, VTA1, SHPRH,
MBTPS1, ZNF787, MED23, PPA2, PCMTD2, ADH4, LYRM7, DHRS4L2, MAGOH, PYGO2, PPP4R3A, SETD3, NEDD8, GSX1, IKZF3, PLA2G6, ETAA1, CTDSP2, CLDN14, RBM48, NREP, LMBR1, PCID2, TMEM214, SFXN4,
ABCD4, ZNF138, TAF2, CRY1, EIF4A3, RAB8B, CDC42BPA, ARG2, PPP1R7, CCDC88A, MNS1, PFKM, EBPL, ZNF100, TXNDC9, WDR27, UBE2W, NAA16, DMAP1, WDR45B, NELFCD, DNTTIP1, ALG10B, WDR26, MORF4L1,
PHF11, OFD1, CEP63, ZNF337, LRCH4, NDUFV1, RNF122, ST20, ZNF169, YBX3, WIPI2, RPS21, DRC9, TAF5, BABAM1, THAP1, CLP1, SLC45A4, RAP2C, MAF1, TMEM70, DUS1L, RABGAP1, CCDC61, KRT10-AS1,
BCAR3, TATDN1, MED7, BTBD2, LMBRD2, PDIA4, ZNF485, SQSTM1, ANKRD55, BBOF1, APOL3, BOP1, PDLIM1, TTLL1, CPEB3, FARP1, YBEY, AURKAIP1, LGALS1, CYB5R3, ATP4A, MBD6, ZNF707, HSP90AA1, CDC16,
MAPK13, POP5, CKAP5, LEPROTL1, LARP4B, DHRS3, THAP5, POLD3, MTERF1, WDR73, PGAP4, NUP107, TMEM128, NUP85, ZNF473, SYN3, NANOS2, LRIF1, C11orf71, HEXB, NCAPD2, ZBED6, IVNS1ABP, CORO7-PAM16, CHD2,
VCF2, BRAF, HEG1, VAX2, TDRP, ATP5MJ, AMN, SUV39H1, TMED10, DNAJC8, TMEM67, ANAPC10, CCT7, FCHSD2, NUDT6, ZNF799, FAM227B, LRRC46, PIP5KL1, ZIM2, PLEKHO2, RABL2B, CASP4, TLR1, PHRF1,
LAMP2, TPM4, GTPBP4, CWC22, CC2D1A, CD2AP, PIK3R1, PRPSAP2, CCPG1, PRR5, ZNF674, PANK4, WIZ, USP43, PTRHD1, RANBP9, DIAPH3, SNX30, TMEM263, STK25, PRXL2A, CCDC90B, LSM5, TMBIM6, C11orf24,
MTMR4, MTFR2, FIBCD1, ZBTB6, MYCN, RFLNA, TTI1, MAN1A2, TTC39A, KAZALD1, DDX25, SP110, LGMN, OTUD7B, SIAH1, CNIH2, TGOLN2, FAM86B1, TSC1, CSNK2B, MAGEH1, ABHD8, ARHGAP11A, HDHD2, BMPR2,
NCKIPSD, FOXN2, DHRS7, MTMR2, FKBP1A, ARGLU1, CCDC34, ACAA1, ESAM, ZCWPW2, ZNF333, SFRP4, KLHL17, SRSF10, CHD1L, ZNF205, NEURL4, SURF1, UBR3, DNM1L, DEPP1, MCC, POGLUT1, ZNF408, EIF5A
